Organism: Mus musculus
Source: miEAA, GO Annotations indirect mature

microRNAs (18):
mmu-miR-511-3p, mmu-miR-466i-3p, mmu-miR-467f, mmu-miR-297a-5p, mmu-miR-466c-5p, mmu-miR-669c-3p, mmu-miR-297b-5p, mmu-miR-466q, mmu-miR-329-3p, mmu-miR-362-3p, mmu-miR-466o-5p, mmu-miR-343, mmu-miR-1942, mmu-miR-466b-5p, mmu-miR-6908-3p, mmu-miR-466f-3p, mmu-miR-3473c, mmu-miR-297c-5p

microRNA set: tRNA wobble cytosine modification (GO:0002101)
